GO term: regulation of fatty acid oxidation
Species: Rattus norvegicus
Database: Gene Ontology annotations
Description: Any process that modulates the frequency, rate or extent of fatty acid oxidation.
Identifier: GO:0046320
Parent terms: is a regulation of fatty acid metabolic process
Regulates: regulates fatty acid oxidation
Child terms with annotated genes: regulation of fatty acid beta-oxidation (24); positive regulation of fatty acid oxidation (23); negative regulation of fatty acid oxidation (19)
Aspect: biological process
Evidence codes: IEA electronic annotation; IMP mutant phenotype; ISO sequence orthology; ISS sequence or structural similarity

Genes annotated directly (4):
- Pdk4 (pyruvate dehydrogenase kinase 4): involved in, ISS; ISO
- Mlycd (malonyl-CoA decarboxylase): involved in, IMP PMID:15105298; IEA
- Cpt1a (carnitine palmitoyltransferase 1A): involved in, IMP PMID:11988095
- Fabp3 (fatty acid binding protein 3): involved in, IEA; ISO

Further genes annotated to more specific terms (43):
- Abcb11 (ATP binding cassette subfamily B member 11)
- Abcd1 (ATP binding cassette subfamily D member 1)
- Abcd2 (ATP binding cassette subfamily D member 2)
- Acacb (acetyl-CoA carboxylase beta)
- Acadl (acyl-CoA dehydrogenase, long chain)
- Acadvl (acyl-CoA dehydrogenase, very long chain)
- Akt1 (AKT serine/threonine kinase 1)
- Akt2 (AKT serine/threonine kinase 2)
- Appl2 (adaptor protein, phosphotyrosine interacting with PH domain and leucine zipper 2)
- C1qtnf2 (C1q and TNF related 2)
- Cnr1 (cannabinoid receptor 1)
- Dbi (diazepam binding inhibitor, acyl-CoA binding protein)
- Dgat1 (diacylglycerol O-acyltransferase 1)
- Dgat2 (diacylglycerol O-acyltransferase 2)
- ENSRNOG00000070329
- Etfbkmt (electron transfer flavoprotein subunit beta lysine methyltransferase)
- Fabp1 (fatty acid binding protein 1)
- Fmo1 (flavin containing dimethylaniline monoxygenase 1)
- Fmo2 (flavin containing dimethylaniline monoxygenase 2)
- Fmo4 (flavin containing dimethylaniline monoxygenase 4)
- Gdf15 (growth differentiation factor 15)
- Irs1 (insulin receptor substrate 1)
- Irs2 (insulin receptor substrate 2)
- Klhl25 (kelch-like family member 25)
- Lonp2 (lon peptidase 2, peroxisomal)
- Mfsd2a (MFSD2 lysolipid transporter A, lysophospholipid)
- Mir199a2 (microRNA 199a-2)
- Mir214 (microRNA 214)
- Mtln (mitoregulin)
- Mtor (mechanistic target of rapamycin kinase)
- Nucb2 (nucleobindin 2)
- Obp2a (odorant binding protein 2A)
- Pink1 (PTEN induced kinase 1)
- Plin5 (perilipin 5)
- Ppara (peroxisome proliferator activated receptor alpha)
- Ppard (peroxisome proliferator-activated receptor delta)
- Pparg (peroxisome proliferator-activated receptor gamma)
- Ppargc1a (PPARG coactivator 1 alpha)
- Prkaa1 (protein kinase AMP-activated catalytic subunit alpha 1)
- Sirt4 (sirtuin 4)
- Sox9 (SRY-box transcription factor 9)
- Twist1 (twist family bHLH transcription factor 1)
- Tysnd1 (trypsin like peroxisomal matrix peptidase 1)
